# future leg mesenchyme

Organism: Mus musculus
Source: Alliance of Genome Resources curated wild-type expression
Aspect: anatomical structure

Genes expressed here (13):
- Dbx2 (developing brain homeobox 2): (TS19, RNA in situ) PMID:8798145
- Dlk2 (delta like non-canonical Notch ligand 2): (TS19, immunohistochemistry) PMID:29057471
- Epha4 (Eph receptor A4): (TS19, immunohistochemistry) PMID:10887087
- Frzb (frizzled-related protein): (TS19, RNA in situ) PMID:15183306
- Lmx1b (LIM homeobox transcription factor 1 beta): (TS19, RNA in situ) PMID:15183306
- Papss2 (3'-phosphoadenosine 5'-phosphosulfate synthase 2): (TS19, RNA in situ) PMID:17436279
- Pitx2 (paired-like homeodomain transcription factor 2): (TS19, knock-in reporter) PMID:17166778
- Ran (RAN, member RAS oncogene family): (TS19, RNA in situ) PMID:11900983
- Shh (sonic hedgehog signaling molecule): (TS19, RNA in situ) PMID:9268572
- Sox9 (SRY (sex determining region Y)-box 9): (TS19, RNA in situ) PMID:10518490
- Tbx4 (T-box 4): (TS19, RNA in situ) PMID:8798150
- Wnt11 (WNT family member 11): (TS19, RNA in situ) PMID:7547479
- Zic5 (zinc finger protein of the cerebellum 5): (TS19, RNA in situ) PMID:11044622

Identifier: EMAPA:17255
Parent terms: is a hindlimb bud mesenchyme; part of future leg
